Organism: Canis lupus familiaris
Source: Gene Ontology annotations
Aspect: molecular function
Evidence codes: IBA biological aspect of ancestor; IEA electronic annotation

Genes annotated directly (1):
- IPMK (inositol polyphosphate multikinase): enables, IBA; IEA

Further genes annotated to more specific terms (1):
- ITPK1 (inositol-tetrakisphosphate 1-kinase)

GO term: inositol tetrakisphosphate kinase activity
Catalysis of the reaction: inositol tetrakisphosphate + ATP = inositol pentakisphosphate + ADP.
Identifier: GO:0051765
Parent terms: is a phosphotransferase activity, alcohol group as acceptor; is a inositol phosphate kinase activity
Child terms with annotated genes: inositol-3,4,5,6-tetrakisphosphate 1-kinase activity (1)
